Disease: mitochondrial DNA depletion syndrome 17
Species: Homo sapiens
Database: GenCC gene-disease validity submissions
Identifier: MONDO:0032815

Genes (1):
- MRM2 (mitochondrial rRNA methyltransferase 2): limited (autosomal recessive, Ambry Genetics); strong (autosomal recessive, PanelApp Australia) PMID:28973171
